# Malignant Mesothelioma Of Peritoneum

Organism: Homo sapiens
Source: Harmonizome dataset DisGeNET Gene-Disease Associations
Set type: disease
Association: gene-disease associations curated from genetic association studies
Measurement: genetic association by data aggregation from genome-wide association and other genetic association studies

Genes (63):
- ALB (albumin)
- ALK (ALK receptor tyrosine kinase)
- ATM (ATM serine/threonine kinase)
- BAP1 (BRCA1 associated deubiquitinase 1)
- BIRC2 (baculoviral IAP repeat containing 2)
- CALB2 (calbindin 2)
- CD274 (CD274 molecule)
- CDC50B (cell division cycle 50 P4-ATPase accessory subunit B)
- CDH11 (cadherin 11)
- CDKN2A (cyclin dependent kinase inhibitor 2A)
- CEACAM3 (CEA cell adhesion molecule 3)
- CEACAM5 (CEA cell adhesion molecule 5)
- CEACAM7 (CEA cell adhesion molecule 7)
- CKAP4 (cytoskeleton associated protein 4)
- CLDN15 (claudin 15)
- CLDN4 (claudin 4)
- CXCL12 (C-X-C motif chemokine ligand 12)
- DES (desmin)
- ECM1 (extracellular matrix protein 1)
- EGF (epidermal growth factor)
- EGFR (epidermal growth factor receptor)
- EPHB2 (EPH receptor B2)
- ESR1 (estrogen receptor 1)
- ESR2 (estrogen receptor 2)
- EZH2 (enhancer of zeste 2 polycomb repressive complex 2 subunit)
- FLI1 (Fli-1 proto-oncogene, ETS transcription factor)
- FLII (FLII actin remodeling protein)
- FUT4 (fucosyltransferase 4)
- GNA11 (G protein subunit alpha 11)
- HAS1 (hyaluronan synthase 1)
- IMP3 (IMP U3 small nucleolar ribonucleoprotein 3)
- JAK3 (Janus kinase 3)
- KAZALD1 (Kazal type serine peptidase inhibitor domain 1)
- KDR (kinase insert domain receptor)
- KRT20 (keratin 20)
- LATS1 (large tumor suppressor kinase 1)
- LATS2 (large tumor suppressor kinase 2)
- LIAT1 (ligand of ATE1)
- MAPK1 (mitogen-activated protein kinase 1)
- MAPK13 (mitogen-activated protein kinase 13)
- MET (MET proto-oncogene, receptor tyrosine kinase)
- MT-CO2 (mitochondrially encoded cytochrome c oxidase II)
- MT1E (metallothionein 1E)
- NF2 (NF2, moesin-ezrin-radixin like (MERLIN) tumor suppressor)
- PAX8 (paired box 8)
- PGR (progesterone receptor)
- PIK3CA (phosphatidylinositol-4,5-bisphosphate 3-kinase catalytic subunit alpha)
- PSG2 (pregnancy specific beta-1-glycoprotein 2)
- PTEN (phosphatase and tensin homolog)
- PTGS2 (prostaglandin-endoperoxide synthase 2)
- RAB7A (RAB7A, member RAS oncogene family)
- RAB7B (RAB7B, member RAS oncogene family)
- RPE65 (retinoid isomerohydrolase RPE65)
- SDC1 (syndecan 1)
- SMUG1 (single-strand-selective monofunctional uracil-DNA glycosylase 1)
- SPP1 (secreted phosphoprotein 1)
- TLR3 (toll like receptor 3)
- TP53 (tumor protein p53)
- TP63 (tumor protein p63)
- TWIST1 (twist family bHLH transcription factor 1)
- UVRAG (UV radiation resistance associated)
- VTN (vitronectin)
- WT1 (WT1 transcription factor)

Link: https://www.disgenet.org/browser/0/1/0/C0346109
